# dimeric IgA immunoglobulin complex

Organism: Homo sapiens
Source: Gene Ontology annotations
Aspect: cellular component
Evidence codes: IEA electronic annotation; IMP mutant phenotype

A protein complex composed of two monomeric IgA immunoglobulin complexes linked through both direct disulfide bonds and through a disulfide binded monomer of J chain acting as a bridge. Each IgA monomer consists of two identical immunoglobulin heavy chains of an IgA isotype and two identical immunoglobulin light chains, held together by disulfide bonds. Dimeric IgA is sometimes complexed additionally with secretory component, and present in the extracellular space, in mucosal areas or other tissues, or circulating in the blood or lymph.

Genes annotated directly (1):
- JCHAIN (joining chain of multimeric IgA and IgM): part of, IMP PMID:17237408; IEA

Further genes annotated to more specific terms (2):
IGHA1, IGHA2

Identifier: GO:0071750
Synonyms: dimeric IgA antibody
Parent terms: is a polymeric IgA immunoglobulin complex
Child terms with annotated genes: secretory dimeric IgA immunoglobulin complex (3)
